purine nucleobase metabolic process
Homo sapiens, Harmonizome dataset GO Biological Process Annotations 2025

The chemical reactions and pathways involving purine nucleobases, one of the two classes of nitrogen-containing ring compounds found in DNA and RNA, which include adenine and guanine. (Gene Ontology, GO_0006144)

Link: http://amigo.geneontology.org/amigo/term/GO:0006144
Set type: biological process
Association: gene-biological process associations from curated gene annotations
Measurement: association by literature curation

Genes (9):
AK1, DPYD, GDA, GMPS, HPRT1, PAICS, PRPS1L1, SHMT1, TTR
